# Microcornea-myopic chorioretinal atrophy-telecanthus syndrome ORPHA:369970

Organism: Homo sapiens
Source: Enrichr library Orphanet Augmented 2021
Set type: genes associated with a disease
Resource: http://www.orphadata.org/

Genes (101):
ADAMTS18, ADAMTS9, ADCYAP1R1, ADGRL3, ANK2, ANO2, ASTN1, ASXL3, CACNA2D1, CADM3, CCDC178, CDH11, CDH20, CDH5, CDR1, CELF4, CLVS2, CNTN6, CRTAC1, CSRNP3, DCLK1, DPP6, DZIP1, EFR3B, ERBB4,
ERC2, FAM107A, FAT3, FGF12, FLRT2, GABBR2, GJA1, GRIA4, GRIN2A, GRM3, GUCY1A2, HECW2, HHIP, HIF3A, ITSN1, JCAD, KCNIP1, KCTD16, KDR, KLHL4, LAMA4, LDB2, LRCH2, LRFN5, LRP1B,
LRP2, LSAMP, MAGEL2, MAGI2, MAP1B, MEGF10, MMP16, NALF1, NDRG4, NLGN1, NOVA1, NOVA2, NOX4, NPAS3, NRG3, NRXN3, NTM, NTRK3, PAK3, PCDH10, PCDH17, PCDH19, PCDHGB6, PDE10A, PREX2,
PTPRD, PURG, RAB3C, RAPGEF4, RGS7BP, ROBO2, RUNX1T1, SCHIP1, SEMA6D, SGIP1, SHISA6, SHROOM4, SNCAIP, SOX17, TCEAL7, TEK, TENM4, THSD7A, TMEM35A, TRPM3, TTC28, VAT1L, WSCD1, ZNF423, ZNF462,
ZNF521
